microRNA set: LINC00657
Species: Homo sapiens
Database: miEAA, NPInter precursor

microRNAs (17):
hsa-mir-196a-2, hsa-mir-99a, hsa-mir-448, hsa-mir-181d, hsa-mir-216b, hsa-mir-451a, hsa-mir-150, hsa-mir-194-2, hsa-mir-411, hsa-mir-6838, hsa-mir-99b, hsa-mir-320a, hsa-mir-6807, hsa-mir-137, hsa-mir-30c-1, hsa-mir-421, hsa-mir-122
